microRNA set: positive regulation of metallopeptidase activity
Species: Homo sapiens
Database: miEAA, miRPathDB GO Biological process mature

microRNAs (3):
hsa-miR-125a-5p, hsa-miR-155-5p, hsa-miR-200a-3p
